Organism: Homo sapiens
Source: Enrichr library Jensen TISSUES
Set type: genes or proteins expressed in a tissue or cell type
Resource: http://tissues.jensenlab.org/

Genes (18):
- ADSL (adenylosuccinate lyase)
- CALML6 (calmodulin like 6)
- CILK1 (ciliogenesis associated kinase 1)
- DLGAP4 (DLG associated protein 4)
- ENTPD7 (ectonucleoside triphosphate diphosphohydrolase 7)
- F2 (coagulation factor II, thrombin)
- GPR45 (G protein-coupled receptor 45)
- IL4I1 (interleukin 4 induced 1)
- KNG1 (kininogen 1)
- LTA4H (leukotriene A4 hydrolase)
- NPPC (natriuretic peptide C)
- OTUD3 (OTU deubiquitinase 3)
- PLA2G1B (phospholipase A2 group IB)
- PLA2G2A (phospholipase A2 group IIA)
- RBM11 (RNA binding motif protein 11)
- RUMY1 (regulator of UNG2 and MKLN1 interacting yippee protein 1)
- SRPX2 (sushi repeat containing protein X-linked 2)
- ZBTB12 (zinc finger and BTB domain containing 12)

Gene set: Venom_gland
